Organism: Canis lupus familiaris
Source: Gene Ontology annotations
Aspect: biological process
Evidence codes: IEA electronic annotation

Genes annotated directly (1):
- RAB3A (RAB3A, member RAS oncogene family): involved in, IEA

GO term: regulation of presynaptic dense core granule exocytosis
Any process that modulates the frequency, rate or extent of presynaptic dense core granule exocytosis.
Identifier: GO:0099161
Synonyms: regulation of presynaptic dense core vesicle exocytosis
Parent terms: is a presynaptic modulation of chemical synaptic transmission; is a regulation of calcium ion-dependent exocytosis of neurotransmitter; is a regulation of dense core granule exocytosis
Regulates: regulates presynaptic dense core vesicle exocytosis
